Organism: Homo sapiens
Source: ChEA3 tissue library, skin
Content: genes co-expressed with the factor in samples of this tissue

Co-expressed genes (300):
SLC22A20P, WASH5P, DNM1P51, DPY19L2P2, MED9, SLFNL1, TYRO3P, RILPL2, METTL21A, RP11-848G14.5, WTIP, RP11-124L9.2, MAP3K12, C15orf40, PPP1R26P1, RASEF, RP11-98J23.1, SAPCD2P3, RP11-823P9.3, CLK3, PEX26, RP11-192H23.4, NUTM2G, ZNF445, YPEL4,
SAMD11P1, RP11-974F13.5, BBS5, RP11-253M7.3, ZBTB12BP, ST3GAL2, MECP2, GOSR1, CCDC125, CYP3A5, RP11-308D16.2, PDPR, AMDHD1, YBX1P4, SSTR1, STAG3L3, CTD-2522E6.4, SEBOX, ANKMY1, MAVS, EHMT1, UNC80, POLR2J3, FARP1, TRIM56,
RP11-10O17.1, MS4A4E, NBPF1, RP11-252A24.2, KLC1, SLC27A1, ERVW-1, KRT18P57, SLC2A3P4, HEMK1, SLC38A9, RP11-1023L17.2, DNHD1, ORC6, RP11-239C9.1, RAB26, RBM15, CHFR, APOL4, MEGF11, SPDYE16, RP11-17E4.1, CICP14, PRMT1P1, FLCN,
MARCKSL1P1, TPST2P1, TMEM63A, HERC2P9, AL023806.1, ABT1P1, RDH16, OPA3, RP11-506H20.2, TRA2B, HERC2, MRPS5, ID1, CDH8, KCNB1, ZNF746, SRGAP2, RPTOR, AVL9, STAG3L5P, MTCL2, ANKLE2, ACOT11, POLR2J2, PGS1,
ING5, COG8, PARP15, EP400P1, CDC42EP3P1, C12orf76, SCAND2P, RP11-445J14.1, RP4-756H11.4, PHLDB1, ZNF207, TBX3, MICAL3, ZSCAN25, SNX18P12, ZNF587, PEAK1, DIDO1, NSUN5P1, TSSC2, SUGP2, GADL1, RP11-674I16.1, ACSF3, LRCH3,
DENND3, TNRC6A, CROCCP2, TRRAP, RPL32P3, CHST12, WDR62, SCO1, NPLOC4, UBR4, KLHDC4, HERC2P3, MAPKAPK5, PPP1R1AP1, KRT18P31, HNRNPRP1, AC011999.1, STAG3L2, STAG3, SMG1P7, ORAI2, ARL17A, DPY19L3, ZXDC, TIGD1,
PCSK7, ZNF814, CCDC57, ABHD17AP3, SLC26A1, BRF1, RP11-1J11.1, ZZEF1, ZNF562, SLC35E3, SPRY4, ALG11, WASH2P, BRD9, ZNF788P, PKD1P6, MED28, GRAMD1B, CTC-571O20.1, PANK2, RP1-66H9.1, AL589743.1, GATD1, RBM14, URB1,
BTBD18, CSPG4P11, RP11-9J18.1, TP53TG5, COA1, NRDE2, C2CD3, NAIP, RNF152P1, MYORG, NUTM2B, RP11-395C17.1, HERC2P2, OR6L2P, SLC25A39P1, CARS2, ZNF767P, MSI2, U2AF1, GJA1P1, ASXL1, NUTM2D, INTS3, SFSWAP, SLC6A10P,
RP11-451F14.1, OR4F15, ZNF621, GTF2IP20, PHYKPL, MAT2A, CES3, PHB1P13, SLC16A6P1, RP11-497H16.5, TRIO, RP11-567G24.1, DNM1, MT-ND5, MCCD1, ARHGAP11B, DAGLB, CTB-75G16.1, KRT8P29, LUC7L, HELB, ZNF670-ZNF695, CELF1, SLC25A2, VMP1,
CYB5R4, TICRR, BIRC6, GRAMD4P4, FAM186B, MTRFR, AC008072.1, ACIN1, RP11-1H8.4, POLE, CSPG4P10, CITED2, RP11-700F16.2, PHF12, STK33, MAU2, SMAD2, MYH13, SLC7A5P2, FAM241A, CHRNB2, SETDB1, AC012362.3, STARD13, DNM1P38,
ZNF496, SPDYE6, MAN2C1, RP11-188C12.2, RP11-193I22.2, MORC4, KLRD1, SLC12A9, CECR7, CHD6, ARID1A, WDR90, TUBB3P2, TUBB8P1, ZNF8, PDE1C, RP11-392O18.2, CCNL2, GTF2IP13, ENOSF1, VENTXP6, DDX19A, TTC7B, AP000347.2, FAR2P4,
AP1M1, ZNF687, EML6, HINFP, CLCN6, ZKSCAN8, SH3GL1P1, NR2C2, TANC2, MTND4P12, KIAA1328, POLM, HECTD4, EPC1, SDHCP3, ZBTB37, PLCG1, SYNRG, DDX11, L2HGDH, AC009014.3, NCKAP5L, ARHGEF9, RP11-346C16.2, NPHP4

Transcription factor: JRK (Jrk helix-turn-helix protein)
